Clark-Baraitser syndrome
Rattus norvegicus, Rat Genome Database disease ontology annotations

An autosomal dominant intellectual developmental disorder that has material basis in heterozygous mutation in the TRIP12 gene on chromosome 2q36.

Identifier: DOID:0080234
Synonyms: autosomal dominant intellectual disability 49; autosomal dominant mental retardation 49; Baraitser Syndrome; CLABARS; MRD49
Parent terms: is a autosomal dominant intellectual developmental disorder; is a hydrocephalus; is a syndrome; is a Facies; is a Growth Disorders; is a obesity
Evidence codes: ISO sequence orthology

Genes annotated directly (2):
- Ndufa13 (NADH:ubiquinone oxidoreductase subunit A13): ISO from ClinVar PMID:25741868
- Trip12 (thyroid hormone receptor interactor 12): ISO from OMIM; ISO from ClinVar PMID:25741868
